CAMKK2 (calcium/calmodulin dependent protein kinase kinase 2)
Homo sapiens, KEA3, mentha library

Content: binding partners from mentha

Interacting proteins (31):
ATG4B IRAK1 ALOX5 FANCI PRKACA SMC1A OBSL1 GCN1 APP NEDD4 SLC25A11 GCHFR HSP90AB1 ESYT2 IQGAP2 PRKAG1 XPOT FLNA SMC3 MAPK14 SGK1 CEP63 INSYN2A PKM CALM3
PRKDC CAMKK2 HSP90AA1 FLNC PRKAA2 CAMK1
